abnormal cochlear hair cell development
Mus musculus, Mouse Genome Informatics, Mammalian Phenotype annotations of single-gene genotypes

atypical initial production, differentiation, migration or maturation of the sensory epithelial cells of the cochlea

Identifier: MP:0004589
Synonyms: abnormal cochlea auditory hair cell development
Parent terms: is a abnormal cochlear hair cell morphology; is a abnormal ear development

Genes whose perturbation gives this phenotype (9):
- Nr2f1 (nuclear receptor subfamily 2, group F, member 1): Nr2f1<tm1Mjts>/Nr2f1<tm1Mjts> PMID:16914494
- Gfi1 (growth factor independent 1 transcription repressor): Gfi1<tm1Sho>/Gfi1<tm1Sho> PMID:12441305
- Triobp (TRIO and F-actin binding protein): Triobp<tm1Tbf>/Triobp<tm1Tbf> PMID:20510926
- Fgf20 (fibroblast growth factor 20): Fgf20<tm1.1Dor>/Fgf20<tm1.1Dor> PMID:22235191
- Pou4f3 (POU domain, class 4, transcription factor 3): Pou4f3<tm1Rsd>/Pou4f3<tm1Rsd> PMID:8637595; Pou4f3<tm1Xia>/Pou4f3<tm1Xia> PMID:12585968
- Igf1r (insulin-like growth factor I receptor): Igf1r<tm2.1Arge>/Igf1r<tm2.1Arge> PMID:22159122
- Myo6 (myosin VI): Myo6<Mhdatlc>/Myo6<+> PMID:10900098
- Fgfr1 (fibroblast growth factor receptor 1): Fgfr1<tm6Jrt>/Fgfr1<tm6Jrt> PMID:12194867
- Srrm4 (serine/arginine repetitive matrix 4): Srrm4<bv>/Srrm4<bv>
